Organism: Homo sapiens
Source: Enrichr library Pfam InterPro Domains
Set type: genes whose proteins contain a domain or belong to a family
Resource: ftp://ftp.ebi.ac.uk/pub/databases/interpro/

Genes (20):
TLR7 TLR6 TLR5 TLR10 IL1RAPL2 IL1R1 TLR3 TLR8 IPR000157 IL1RAPL1 TLR4 IL1RAP IL18R1 MYD88 IL36R IL33R TLR9 TLR2 IL18RAP TLR1

Gene set: TIR
